Organism: Mus musculus
Source: CellMarker 2.0
Tissue: Retina
Condition: normal

Marker genes (1):
- Neurofilament-H: experiment (PMID 30988181)

Cell type: Retinal ganglion cell(RGC) axon, Retina
Papers: Hypoxia tolerance in the Norrin-deficient retina and the chronically hypoxic brain studied at single-cell resolution. Proceedings of the National Academy of Sciences of the United States of America 2019 (PMID 30988181)
